Organism: Xenopus laevis
Source: Gene Ontology annotations
Aspect: molecular function
Evidence codes: IEA electronic annotation

Genes annotated directly (1):
- dhrs7b.L (dehydrogenase/reductase (SDR family) member 7B L homeolog): enables, IEA

GO term: acylglycerone-phosphate reductase (NADP+) activity
Catalysis of the reaction: 1-hexadecanoyl-sn-glycero-3-phosphate + NADP+ = 1-hexadecanoylglycerone 3-phosphate + H+ + NADPH.
Identifier: GO:0000140
Synonyms: 1-acyldihydroxyacetone-phosphate reductase activity
Parent terms: is a oxidoreductase activity, acting on the CH-OH group of donors, NAD or NADP as acceptor
